positive regulation of RNA export from nucleus (GO:0046833)
Mus musculus, miEAA, GO Annotations indirect mature

microRNAs (1):
mmu-miR-297a-5p
